CCRL2 (Homo sapiens): relations recorded in curated interaction databases

CCRL2 interacts with AMY1A (IntAct/BioGRID) [PMID 26186194, 28514442]; AMY1B (IntAct/BioGRID) [PMID 26186194, 28514442]; AMY1C (IntAct/BioGRID) [PMID 26186194, 28514442]; C4orf3 (IntAct/BioGRID) [PMID 32296183]; CST1 (IntAct/BioGRID) [PMID 28514442]; CST4 (IntAct/BioGRID) [PMID 26186194, 28514442, 33961781]; E2F4 (BIND) [PMID 15782160]; FITM2 (IntAct/BioGRID) [PMID 28514442, 33961781]; GPR89A (BioGRID) [PMID 26186194]; GPR89B (BioGRID) [PMID 26186194]; IGHA1 (IntAct) [PMID 28514442]; PPIA (BioGRID) [PMID 26186194, 28514442]; TMEM109 (BioGRID) [PMID 26186194]; ZG16B (BioGRID) [PMID 26186194].